Organism: Danio rerio
Source: ZFIN single-gene phenotypes, by affected structure or process
Aspect: biological process

Genes whose perturbation gives this phenotype (11):
- ar (androgen receptor): (arrested) ar<ihb1226/ihb1226> (AB) ZDB-PUB-180601-5; (arrested) ar<ihb1225/ihb1225> (AB) ZDB-PUB-180601-5
- bmp15 (bone morphogenetic protein 15): (premature) WT + MO1-bmp15 ZDB-PUB-070806-18
- bmpr2b (bone morphogenetic protein receptor type 2b): (arrested) bmpr2b<umo26/umo26> (AB) ZDB-PUB-201020-25
- dmrt1 (doublesex and mab-3 related transcription factor 1): (disrupted) dmrt1<umo15/umo15> ZDB-PUB-221216-26
- egfra (epidermal growth factor receptor a (erythroblastic leukemia viral (v-erb-b) oncogene homolog, avian)): (arrested) egfra<umo21/umo21> (AB) ZDB-PUB-220204-3
- epg5 (ectopic P-granules 5 autophagy tethering factor): (disrupted) epg5<ia31/ia31> ZDB-PUB-190227-20
- fshb (follicle stimulating hormone subunit beta): (delayed) fshb<umo1/umo1> (AB) ZDB-PUB-141115-3
- fshr (follicle stimulating hormone receptor): (arrested) fshr<umo3/umo3> ZDB-PUB-150521-1
- gdf9 (growth differentiation factor 9): (disrupted) gdf9<umo18/umo18> ZDB-PUB-221216-26
- gh1 (growth hormone 1): (disrupted) gh1<umo9/umo9> (AB) ZDB-PUB-190123-5; (delayed) gh1<umo9/+> (AB) ZDB-PUB-190123-5
- sox3 (SRY-box transcription factor 3): (delayed) sox3<whu102/whu102> ZDB-PUB-181228-6; (delayed) sox3<whu101/whu101> ZDB-PUB-181228-6

Further genes annotated to more specific terms (1):
- figla (folliculogenesis specific bHLH transcription factor)

Phenotype: ovarian follicle development
The process whose specific outcome is the progression of the ovarian follicle over time, from its formation to the mature structure.
Identifier: GO:0001541
Parent terms: is a animal gross anatomical part developmental process; part of female gonad development
Child terms with annotated genes: primary ovarian follicle growth (1)
